Transcription factor: ZFP3 (ZFP3 zinc finger protein)
Species: Homo sapiens
Database: ChEA3 tissue library, other lower GI
Content: genes co-expressed with the factor in samples of this tissue

Co-expressed genes (300):
RCOR3 RP11-835E18.4 LIG4 SHLD2 TMX3 SLC35A5 KCTD9 LYSMD3 MFSD8 CALM2P2 USPL1 CCNJ TRAPPC6B SLC25A46 ABHD13 LRRC40 ARHGAP42 MOSPD2 ZNF112 ZBTB26 ZNF41 PRPF39 ELOCP19 PAXBP1 FAM8A1
YTHDC2 C6orf120 BTBD1 MIER3 MYSM1 HCFC2 PDCD6IP UBL3 PRDM10 ZBTB33 ATAD1 PRKAA1 STXBP3 CRYZP1 FHIP2A ZNF654 MTFR1 TRMT1L MAPK8 ZHX1 IGIP FAM76B UBE2D3 RBAK STRN
FBXL3 CHIC1 AC005517.3 DPP8 PAQR3 PLPP6 ZNF655 CHUK FBXO11 MANEA GNPDA2 POGLUT1 TBC1D15 PEX3 CPOX RBM18 UBA5 AC069282.6 ORMDL1 WDR26 GABPA CTC-493P15.2 LEMD3 TRIQK ZBTB6
ZNF33A MAP3K2 ERO1B MIER1 NUDT12 BNIP2 CH17-258A22.4 RBM27 CEP120 BIRC2 TAF5 ZMPSTE24 VAMP4 UBE2G1 TAS2R6P AGL TAS2R20 DCUN1D4 LTN1 MIS12 SNX14 TMEM87B TMEM65 ZBTB1 RWDD4
CD46 SLC30A9 KLHL9 TWF1 RAB11FIP2 SLC25A24 ZNF17 SOS1 PPP4R1L RP11-192M23.1 IMPG1 TRAPPC13 PRPS1P2 MTMR7 MFAP3 PIGK CEPT1 PP2D1 TBK1 FBXO3 GUF1 PLEKHA8 ZNF12 SIRT1 ELMOD2
PPM1A BROX CGGBP1 ZXDB FAR1 PATE2 RNF139 RB1 NUFIP2 TBC1D23 SCYL2 ZBTB11 NAA30 ANKRD13C ZNF180 WDR5B ZNF491 RIMOC1 ZNF449 FCF1P2 TENT2 IKZF5 EXOC8 SETDB2 C2CD5
CTAGE7P UBA3 CPNE3 ZNF25 MBTD1 FKTN YOD1 NRBF2P5 AC008746.5 RANBP6 POT1 ETAA1 ASB7 MAP4K3 DDX6 DCUN1D1 SNX16 INTS2 SLC30A6 FPGT CARNMT1 RAB6A TNKS2 SLC19A2 ZDHHC20
RRM2B FEM1C UHMK1 TLCD4-RWDD3 BPNT2 PPP2R2A ZNF770 RP11-536L3.4 BMI1 VAMP7 CNOT6 TADA1 RP3-468K18.6 TIPRL RMP64 PKN2 TAS2R14 CACNA2D1 STAM2 PRKCI NDFIP1 CNEP1R1 MICU2 ITM2B CBR4
RAB18 TUBE1 SLC25A36 MARCHF5 PTAR1 CERT1 ZFP1 ADO TMEM184C ZNF24 DCAF17 PDE6C FRG1CP ZNF624 IPO8 WDR44 CDCA4P1 MAP4K5 MINDY3 PPP4R3B FASTKD3 ERGIC2 BTBD10 ZNF326 FMR1
DYNC1LI2 ZNF181 MTX3 RNF38 INSIG2 SPATA31H1 CAPZA1 TMED8 EPM2AIP1 MINPP1 SLC68A2P PCMTD2 YIPF6 FNBP1L CTSO TMED7 NXT2 LATS1 RP11-488L18.4 FASTKD1 SLC35A1 TIGD7 ARPP19 RNF11 CTBS
LAMTOR3 SMARCAD1 DDX3X ZC3H7A RP11-603J24.9 RAB5A SYNJ1 NEDD1 PPP3R1 RP11-526D8.11 PPP2R5E ALG6 ZNF75D NMD3 TAB3 RPRD1A MAP3K7 ZKSCAN8 TMEM106B MTMR6 KLHDC1 CMTR2 NAPB HAUS6 MSL2
UBQLN1 PCMTD1 RBBP9 CAPN7 PPTC7 POLR2M ZFP69 TMED2 PAIP1P1 RCHY1 SOCS4 RBM45 ZNF700 CLDND1 HS2ST1 BBS10 ETV3 ZNF92 ZDHHC17 ADAM10 ODR4 ZBTB21 PAN3 DNAJB14 TAS2R5
